UCCCUUU
Homo sapiens, miEAA, miRBase Seed family mature

microRNAs (2):
- hsa-miR-204-5p
- hsa-miR-211-5p
